Organism: Homo sapiens
Source: ChEA3 tissue library, muscle
Content: genes co-expressed with the factor in samples of this tissue

Co-expressed genes (300):
ZNF45, ZBTB6, DNAJA2, RBM27, SMU1, ZNF256, WAPL, FOXN2, ZNF510, SBNO1, CRNKL1, BNIP2, ZNF134, ZNF416, WDR47, ZZZ3, ZSCAN20, RANBP6, ZNF776, AHCTF1, BRAP, ZKSCAN5, MSANTD4, ZNF112, ZNF189,
KBTBD7, AL109923.1, TLK2, ZNF17, CCNT1, ZNF654, ZNF443, ZNF551, FASTKD2, EIF4B, RLF, LIN54, RPS6KC1, ZNF772, ATG16L1, KLHL11, PARG, ZNF805, SOCS6, HCFC2, ZNF14, ZNF644, GPBP1L1, MAP3K4, ZNF484,
FBXO38, TMX2P1, ZNF614, TOPORS, ARMC8, CEP192, SP3, GTF2E1, LSG1, NBAS, BARD1, ANKRD28, ABRAXAS2, OPA1, LIN7C, RRN3, AGGF1, TOGARAM1, ZNF543, FSBP, RNF6, SLC35F5, C2orf69, ZNF658, VCPIP1,
FBXO28, POLR2B, RMP64, ZNF417, HBP1, SPAST, BAG5, RBAK, ZBTB1, SART3, H2BC4, OXSR1, NCOA4, ZNF148, PIK3R4, ZNF625, ZNF790, PALS1, MIOS, ZNF180, ZBTB11, ZMYM4, FANCM, CEBPZ, ARHGAP12,
ALS2, RAP2A, ICE1, ATF2, CEP97, DBR1, RNF139, DUSP10, RBBP5, GSR, UHMK1, MARCHF7, EPC2, ELP3, MFN1, KLHL20, SIRT1, ZNF394, KBTBD6, POLR2M, PGGT1B, FBXO21, RO60, IBTK, SKIC3,
ZFP91, H2BC11, ARK2N, TTC21B, ALKBH8, ABCD3, TRIM23, ZNF184, PRMT9, RB1CC1, ZNF569, PRPF18, PCDH9, LRRC37A15P, TNPO3, TFIP11, ZFP62, INTS2, FBXL5, MTMR9, RBM15, AP5M1, KDM5A, SENP5, ABHD5,
USP32, ACBD5, CMTR2, ERCC6L2, RP11-1236K1.8, GZF1, PIKFYVE, SEPTIN14P12, H2AC20, H1-6, POMK, MIER3, ZXDA, ZNF770, ZFX, KPNA6, ZBTB24, ZW10, ZNF615, R3HCC1L, ATMIN, MLH3, RELL1, DHX8, YME1L1,
CEP70, PPP1CB, BIRC2, KRIT1, ERBIN, VPS50, TGS1, ZNF613, HS3ST2, SIAH1, MFAP3, PPP6R3, ZNF671, ATG14, ZHX1, FBXO33, ZC3H12C, TRAPPC8, KRABD2, RNF20, UBE3A, AMBRA1, WDCP, DHX29, CLCN3,
CDKAL1, DCTN4, FNIP1, KRR1, RBL1, KRT8P46, RLIM, MRPL35, LTN1, SLC25A46, PLAA, PGM2L1, PLCG2, LRP6, TAF4B, TRAPPC11, GABPA, ZNF451, MRPS30, PNPLA8, TOMM70, SAMD8, EDRF1, WARS2, ATF1,
ZRANB1, TRIP12, PWWP3B, ALPG, HSPA8, SEPSECS, ZNF845, PSMD1, ZNF350, TTI1, ZNF548, NAA35, ARFGEF2, PHB1P11, UFL1, EAF1, GEMIN5, ZFYVE9, PEX13, PANK2, RBMXL1, GPBP1, H2BC17, ZNF530, FBXW7,
ZBTB35, STXBP5, STN1, UTP20, RP11-63E5.1, ZNF227, ARMC1, RP11-392O18.2, MNAT1, YTHDC1, CEP128, PTAR1, SPTY2D1, PRAMEF10, SSU72L2, ZKSCAN4, ARMCX5, SLC4A7, MAP3K5, ZNF649, TRIM53AP, DPPA3, ZNF679, PRAMEF22, RP11-432M8.9,
RP11-321E2.6, FASTKD5, KIF20B, SNAI1P1, KDM4E, PIK3CA, SSU72L4, LEUTX, APPL1, PRAMEF12, TRIM49D2, RP11-219H23.2, RP11-432M8.8, EEF1AKMT2, GTF2H2C, PRAMEF11, DDX20, ELOA, MBD3L3, SMAD4, TBK1, SYNJ2BP, PRAMEF4, BLTP3B, ZNF211

Transcription factor: ZNF304 (zinc finger protein 304)
